Phenotype: swim bladder development
Species: Danio rerio
Database: ZFIN single-gene phenotypes, by affected structure or process
Description: The process whose specific outcome is the progression of the swim bladder over time, from its formation to the mature structure. The swim bladder is used by some fishes to maintain buoyancy and may function in addition as a sound producing organ, a sound receptor, and a respiratory organ.
Identifier: GO:0048794
Synonyms: gas bladder development
Parent terms: is a animal organ development
Child terms with annotated genes: swim bladder morphogenesis (13); swim bladder maturation (72)
Aspect: biological process

Genes whose perturbation gives this phenotype (20):
- bloc1s1 (biogenesis of lysosomal organelles complex 1 subunit 1): (decreased process quality) bloc1s1<ihb815/ihb815> ZDB-PUB-180118-13
- cyfip2 (cytoplasmic FMR1 interacting protein 2): (process quality) cyfip2<ta229f/ta229f> ZDB-PUB-970210-36; (process quality) cyfip2<tr230b/tr230b> ZDB-PUB-970210-36
- cyp1b1 (cytochrome P450 family 1 subfamily B member 1): (disrupted) AB + CRISPR1-cyp1b1 + CRISPR2-cyp1b1 ZDB-PUB-210703-31; (delayed) AB + CRISPR1-cyp1b1 + CRISPR2-cyp1b1 ZDB-PUB-210703-31
- dio3b (iodothyronine deiodinase 3b): (disrupted) WT + MO1-dio3b ZDB-PUB-130429-4
- dml: (delayed) dml<tn8/+> ZDB-PUB-970108-4
- grk3 (G protein-coupled receptor kinase 3): (decreased process quality) grk3<i283/i283> ZDB-PUB-160427-5
- ihha (Indian hedgehog signaling molecule a): (disrupted) WT + MO1-ihha ZDB-PUB-111027-35
- mycbp2 (MYC binding protein 2): (process quality) mycbp2<ty130b/ty130b> ZDB-PUB-970210-35
- nav3 (neuron navigator 3): (disrupted) s870Tg + MO1-nav3 ZDB-PUB-110511-16
- nsd2 (nuclear receptor binding SET domain protein 2): (disrupted) nsd2<zf2077/zf2077> ZDB-PUB-170628-1; (disrupted) nsd2<zf2078/zf2078> ZDB-PUB-170628-1
- pcf11 (PCF11 cleavage and polyadenylation factor subunit): (delayed) pcf11<vbc9/vbc9> ZDB-PUB-190302-2
- pomt1 (protein-O-mannosyltransferase 1): (disrupted) WT + MO1-pomt1 ZDB-PUB-100518-14
- pomt2 (protein-O-mannosyltransferase 2): (disrupted) WT + MO1-pomt2 ZDB-PUB-100518-14
- slc25a17 (solute carrier family 25 member 17): (disrupted) WT + MO2-slc25a17 ZDB-PUB-190613-5
- smo (smoothened, frizzled class receptor): (disrupted) smo<b641/+> ZDB-PUB-111027-35
- wif1 (wnt inhibitory factor 1): (disrupted) WT + MO2-wif1 ZDB-PUB-111027-35; (disrupted) sqET33-2Et + MO2-wif1 ZDB-PUB-111027-35; (disrupted) sqET33-2Et + MO1-wif1 + MO4-tp53 ZDB-PUB-111027-35; 1 more
- wnt2 (wingless-type MMTV integration site family member 2): (having decreased processual parts cell population proliferation) WT + MO3-wnt2 ZDB-PUB-110721-9
- wnt2bb (wingless-type MMTV integration site family, member 2Bb): (having decreased processual parts cell population proliferation) wnt2bb<s403/s403> ZDB-PUB-110721-9; (having decreased processual parts cell population proliferation) wnt2bb<s404/s404> ZDB-PUB-110721-9
- woe: (process quality) woe<tr221z/tr221z> ZDB-PUB-970210-36
- zfp36l2 (ZFP36 like 2 zinc finger CCCH-type): (disrupted) WT + MO1-zfp36l2 ZDB-PUB-240207-1

Further genes annotated to more specific terms (79):
spint1a, arnt2, elovl1b, dio2, pbx4, hspd1, tbx2a, rplp1, wdr36, tfec, ghrl, ric8b, cox5ab, cdc16, cygb1, prps1a, greb1l, rpl9, pknox1.1, nop14, si:ch211-114c12.2, vegfc, gle1, slc1a2b, pho,
tyms, nrg2a, exoc2, mcm3, nolc1, nfe2, prl, rprd1b, rou, scn1lab, cay, naca, sic, elovl1a, pbx1a, atp6ap2, flt4, paics, pdgfra, blockhead, lama5, fam32a, cox5aa, sass6, nr3c1,
surf1, terf2, rfc4, prdm5, fbxw7, ahctf1, chm, sptan1, lamb1a, atoh8, ddx46, uhrf1, ruz, ctsd, uqcc6, nr0b1, ctcf, parvaa, eef1g, kdm1a, pth1a, itgb1b, atp6ap1b, pappaa, rfc5,
disc1, gcm2, esr2a, selenon
